Gene set: Insulin biosynthesis and processing
Species: Homo sapiens
Database: Enrichr library BioPlanet 2019
Set type: genes taking part in a curated pathway
Resource: https://tripod.nih.gov/bioplanet/

Genes (41):
EXOC5, CPE, EXOC6, SRP19, NKX2-2, SEC11C, MYO5A, SPCS3, SRP54, SLC30A6, SRP68, SRP14, SRPRA, SLC30A7, EXOC1, RPN2, EXOC7, VAMP2, EXOC3, MAFA, SRP72, SPCS1, EXOC4, KIF5B, SLC30A5,
PCSK2, STX1A, EXOC2, SRPRB, INS, EXOC8, SPCS2, PDX1, SRP9, RAB27A, SEC11A, RPN1, DDOST, SNAP25, PCSK1, ERO1A
